Organism: Homo sapiens
Source: Harmonizome dataset GDSC Cell Line Gene Expression Profiles
Set type: cell line
Association: gene-cell line associations by differential expression of gene across cell lines
Measurement: gene expression by microarray

High expression (140):
- TCAP (titin-cap)
- BCAS2 (BCAS2 pre-mRNA processing factor)
- CDC6 (cell division cycle 6)
- CSDE1 (cold shock domain containing E1)
- PVT1 (Pvt1 oncogene)
- SIKE1 (suppressor of IKBKE 1)
- TRIM33 (tripartite motif containing 33)
- NRAS (NRAS proto-oncogene, GTPase)
- ARHGAP35 (Rho GTPase activating protein 35)
- EIF4E (eukaryotic translation initiation factor 4E)
- DNM3 (dynamin 3)
- ADAT1 (adenosine deaminase tRNA specific 1)
- PGAP3 (post-GPI attachment to proteins phospholipase 3)
- SLC4A2 (solute carrier family 4 member 2)
- ERBB2 (erb-b2 receptor tyrosine kinase 2)
- CCDC9 (coiled-coil domain containing 9)
- H1-0 (H1.0 linker histone)
- SLC7A1 (solute carrier family 7 member 1)
- ENTPD2 (ectonucleoside triphosphate diphosphohydrolase 2)
- AGK (acylglycerol kinase)
- G6PD (glucose-6-phosphate dehydrogenase)
- WIPF2 (WAS/WASL interacting protein family member 2)
- MRPS12 (mitochondrial ribosomal protein S12)
- PRMT1 (protein arginine methyltransferase 1)
- NUP98 (nucleoporin 98 and 96 precursor)
- RBM28 (RNA binding motif protein 28)
- AP2B1 (adaptor related protein complex 2 subunit beta 1)
- GUCY1B2 (guanylate cyclase 1 soluble subunit beta 2 (pseudogene))
- MRPS33 (mitochondrial ribosomal protein S33)
- USP10 (ubiquitin specific peptidase 10)
- TALDO1 (transaldolase 1)
- NARS1 (asparaginyl-tRNA synthetase 1)
- ITPA (inosine triphosphatase)
- ASNSD1 (asparagine synthetase domain containing 1)
- PNMT (phenylethanolamine N-methyltransferase)
- MTMR6 (myotubularin related protein 6)
- SMG5 (SMG5 nonsense mediated mRNA decay factor)
- ABLIM1 (actin binding LIM protein 1)
- TYW1 (tRNA-yW synthesizing protein 1 homolog)
- POLR1G (RNA polymerase I subunit G)
- RGCC (regulator of cell cycle)
- GOSR1 (golgi SNAP receptor complex member 1)
- MRPL57 (mitochondrial ribosomal protein L57)
- DUS1L (dihydrouridine synthase 1 like)
- SSRP1 (structure specific recognition protein 1)
- IRAK1 (interleukin 1 receptor associated kinase 1)
- SH2D3A (SH2 domain containing 3A)
- ZNF576 (zinc finger protein 576)
- SEMA3E (semaphorin 3E)
- ZNF146 (zinc finger protein 146)
- CACNB4 (calcium voltage-gated channel auxiliary subunit beta 4)
- TSC2 (TSC complex subunit 2)
- IFRD1 (interferon related developmental regulator 1)
- CABYR (calcium binding tyrosine phosphorylation regulated)
- ATP7B (ATPase copper transporting beta)
- PLCB1 (phospholipase C beta 1)
- TIAM2 (TIAM Rac1 associated GEF 2)
- PAX9 (paired box 9)
- PPBPP2 (pro-platelet basic protein pseudogene 2)
- GMFB (glia maturation factor beta)
- HSPB6 (heat shock protein family B (small) member 6)
- VPS37C (VPS37C subunit of ESCRT-I)
- ADAMTS12 (ADAM metallopeptidase with thrombospondin type 1 motif 12)
- TAC1 (tachykinin precursor 1)
- PES1 (pescadillo ribosomal biogenesis factor 1)
- CERS2 (ceramide synthase 2)
- GNL3L (G protein nucleolar 3 like)
- GSTA1 (glutathione S-transferase alpha 1)
- UFM1 (ubiquitin fold modifier 1)
- ABCF2 (ATP binding cassette subfamily F member 2)
- NOL6 (nucleolar protein 6)
- EXPH5 (exophilin 5)
- SLC49A3 (solute carrier family 49 member 3)
- TRAF4 (TNF receptor associated factor 4)
- DHODH (dihydroorotate dehydrogenase (quinone))
- GRB7 (growth factor receptor bound protein 7)
- UBE2D3 (ubiquitin conjugating enzyme E2 D3)
- EPRS1 (glutamyl-prolyl-tRNA synthetase 1)
- STRN4 (striatin 4)
- STARD3 (StAR related lipid transfer domain containing 3)
- IFRD2 (interferon related developmental regulator 2)
- CRCP (CGRP receptor component)
- BAG5 (BAG cochaperone 5)
- DDX47 (DEAD-box helicase 47)
- GTF3C2 (general transcription factor IIIC subunit 2)
- SNRNP70 (small nuclear ribonucleoprotein U1 subunit 70)
- TES (testin LIM domain protein)
- MAK16 (MAK16 homolog)
- ZNHIT2 (zinc finger HIT-type containing 2)
- RUVBL2 (RuvB like AAA ATPase 2)
- KLRF1 (killer cell lectin like receptor F1)
- MAT2A (methionine adenosyltransferase 2A)
- FECH (ferrochelatase)
- KIAA0319 (KIAA0319)
- MRPS35 (mitochondrial ribosomal protein S35)
- MIA2 (MIA SH3 domain ER export factor 2)
- SINHCAF (SIN3-HDAC complex associated factor)
- SCNN1A (sodium channel epithelial 1 subunit alpha)
- POLR2I (RNA polymerase II subunit I)
- GTPBP4 (GTP binding protein 4)
- NDUFS2 (NADH:ubiquinone oxidoreductase core subunit S2)
- PRPF6 (pre-mRNA processing factor 6)
- MRPS14 (mitochondrial ribosomal protein S14)
- CARD9 (caspase recruitment domain family member 9)
- H2BC21 (H2B clustered histone 21)
- ARFGEF1 (ARF guanine nucleotide exchange factor 1)
- NDUFA3 (NADH:ubiquinone oxidoreductase subunit A3)
- RAPGEFL1 (Rap guanine nucleotide exchange factor like 1)
- SLC27A5 (solute carrier family 27 member 5)
- SMARCA5 (SNF2 related chromatin remodeling ATPase 5)
- SLC25A15 (solute carrier family 25 member 15)
- EGFL6 (EGF like domain multiple 6)
- DKC1 (dyskerin pseudouridine synthase 1)
- PTH2R (parathyroid hormone 2 receptor)
- CEACAM6 (CEA cell adhesion molecule 6)
- DDX18 (DEAD-box helicase 18)
- PPP1R14B (protein phosphatase 1 regulatory inhibitor subunit 14B)
- CLPS (colipase)
- CXCL8 (C-X-C motif chemokine ligand 8)
- PLAC1 (placenta associated 1)
- HP (haptoglobin)
- SLC7A5 (solute carrier family 7 member 5)
- RHBDL1 (rhomboid like 1)
- SDAD1 (SDA1 domain containing 1)
- H2BC3 (H2B clustered histone 3)
- ZNF593 (zinc finger protein 593)
- PPP1R9A (protein phosphatase 1 regulatory subunit 9A)
- F5 (coagulation factor V)
- PMM2 (phosphomannomutase 2)
- OSGIN1 (oxidative stress induced growth inhibitor 1)
- PUS7 (pseudouridine synthase 7)
- MRPL12 (mitochondrial ribosomal protein L12)
- SEC23B (SEC23 homolog B, COPII component)
- POT1 (protection of telomeres 1)
- ENOSF1 (enolase superfamily member 1)
- IKBKG (inhibitor of nuclear factor kappa B kinase regulatory subunit gamma)
- DDX27 (DEAD-box helicase 27)
- ESRP2 (epithelial splicing regulatory protein 2)
- LTBR (lymphotoxin beta receptor)
- DDX10 (DEAD-box helicase 10)

Low expression (140):
SAP30L, FXR1, FZD2, ABHD6, HNRNPA3P1, PDCD4, FYB1, SULF1, CHRNB3, SPN, ALAD, SCIN, CEP76, OR7A17, WASHC3, PPP2R2B, HOXC6, UBE3B, IFNA16, XDH, TNK2, HACD1, DYRK3, CDH8, CORT,
ARMC8, SLC4A1AP, MPP2, ARHGAP10, TP63, KEAP1, PSMB7, KLF2, PSG1, CENPO, CDON, FCAR, IGLJ3, LHFPL6, RIOK2, ARFGEF2, ZNF197, SLC36A1, KIF25, SEC14L2, FOLR2, SGK2, CDK2, REEP1, CD1A,
ZNF747, TAGLN3, ZNF79, HAP1, ZNF10, ATP1B3, DPP6, FRMPD1, RPS27L, HOXC10, RSU1, ZNF322P1, PRIM2, SYNC, PIK3CD, PIK3CA, ACAP2, HDAC3, UBXN7, RUBCN, RUNX3, CRTAP, GTF3C4, RAB8B, STON1,
FGF7, BTN2A3P, NDUFB5, DRC11, CACNA2D2, VNN2, NPTXR, FBXO4, RNF10, ZNF329, CCDC14, FBXO42, PINK1, CLEC3B, PLPP1, CDKN2D, UBE2B, H3C3, ZNF143, GREM1, HABP4, AGBL2, FBXL4, LRIG2, CPOX,
NPY2R, COL9A2, CHRNB1, ZNF354A, BTG1, FBXO2, GDF10, ASTN1, AVPR1A, PIN1P1, ZNF266, ADAM20, DPYSL2, MARCHF8, TRPC3, KCNA3, GABRR1, PLEKHO2, KALRN, QARS, ZNF510, MIA2, SNX2, MAPK14, HOXD9,
TUBA1A, CPLX3, LATS1, PBX3, LPAR4, CLCA1, VPS50, CHST11, HEG1, DLL3, SIGLEC6, BNIP3L, DNASE1L3, TFEC, PML

Set: NCI-H2170
